Relations of Homo sapiens NFKBIB in curated interaction databases, through Pathway Commons

NFKBIB interacts with ACTG1 (IntAct) [PMID 14743216]; ANKS1A (BioGRID) [PMID 33961781]; APAF1 (BioGRID) [PMID 33961781]; APP (BioGRID) [PMID 21832049]; ARAP3 (BioGRID) [PMID 33961781]; ATG16L1 (BioGRID) [PMID 35831314, 37689310]; BAG2 (IntAct) [PMID 14743216]; BAG3 (BioGRID) [PMID 23824909]; BAK1 (BioGRID) [PMID 8887627]; BANP (BioGRID) [PMID 33961781]; BIRC7 (IntAct/BioGRID) [PMID 26186194, 28514442, 33961781]; BRAP (BioGRID) [PMID 21670849]; BTBD6 (IntAct/BioGRID) [PMID 32296183]; BTRC (BioGRID/HPRD) [PMID 10497169, 10514424, 14743216, 25900982]; CALM2 (IntAct) [PMID 14743216]; CCAR1 (BioGRID) [PMID 35831314]; CCAR2 (IntAct) [PMID 14743216]; CCDC28A (IntAct) [PMID 14743216]; CDC25A (IntAct/BioGRID) [PMID 21988832]; CDC37 (BioGRID) [PMID 35831314]; CHUK (IntAct/DIP/BioGRID/HPRD) [PMID 9252186, 9346485, 9689078, 11485410, 14743216, 33961781]; CLTC (IntAct) [PMID 14743216]; COMMD1 (HPRD) [PMID 14685242]; CSNK2A1 (BioGRID) [PMID 8887627]; CUL1 (DIP/BioGRID/HPRD) [PMID 14743216, 35831314].
NFKBIB interacts with DDX3X (BioGRID/HPRD) [PMID 14743216, 35831314]; DNAJA3 (BioGRID) [PMID 15601829]; DSP (IntAct) [PMID 14743216]; EGFR (IntAct/BioGRID) [PMID 35384245]; EPRS1 (IntAct) [PMID 14743216]; ESR2 (BioGRID) [PMID 11500849]; EXOC4 (IntAct) [PMID 14743216]; FANCA (BioGRID) [PMID 33961781]; FBXW11 (IntAct/DIP/BioGRID/HPRD) [PMID 14743216, 25241761]; FHL3 (BioGRID) [PMID 21516116]; FKBP5 (BioGRID) [PMID 35831314]; GIT2 (IntAct/BioGRID) [PMID 21988832]; GLG1 (BioGRID/HPRD) [PMID 14743216, 35831314]; GTF2I (BioGRID/HPRD) [PMID 14743216, 35831314]; HIF1AN (IntAct/BioGRID) [PMID 26186194, 26972000, 28514442, 29426014, 31299612, 33961781]; HNF1A (BIND) [PMID 14988562]; HNF4A (BIND) [PMID 14988562]; HNRNPM (IntAct) [PMID 14743216]; HNRNPU (IntAct) [PMID 14743216]; HSP90AA1 (IntAct/BioGRID) [PMID 14743216, 35831314]; HSP90AB1 (IntAct/BioGRID) [PMID 14743216, 35831314]; HSPA1L (IntAct) [PMID 14743216]; HSPA5 (IntAct) [PMID 14743216]; HSPA8 (IntAct) [PMID 14743216]; HSPA9 (IntAct) [PMID 14743216].
NFKBIB interacts with IARS1 (IntAct) [PMID 14743216]; IKBKB (BIND/IntAct/DIP/BioGRID/HPRD) [PMID 9346485, 9689078, 14743216, 33961781]; IKBKG (IntAct/DIP/BioGRID/HPRD) [PMID 11485410, 14743216, 21862596, 33961781]; IQGAP1 (IntAct) [PMID 14743216]; IQGAP2 (IntAct/DIP/BioGRID/HPRD) [PMID 14743216, 35831314]; KIF18A (IntAct) [PMID 14743216]; KPNA2 (IntAct/DIP/BioGRID/HPRD) [PMID 14743216, 35831314]; KPNA3 (BioGRID/HPRD) [PMID 14743216, 35831314]; KRT10 (BioGRID) [PMID 7776974]; LPAR6 (HPRD) [PMID 14743216]; LRPPRC (IntAct/DIP/BioGRID/HPRD) [PMID 14743216, 35831314]; LYZ (IntAct) [PMID 14743216]; MAP3K8 (HPRD) [PMID 14743216]; MAX (BIND) [PMID 12808131]; MCC (BIND/IntAct/DIP/BioGRID/HPRD) [PMID 14743216, 26186194, 28514442, 33961781]; MTIF2 (IntAct/DIP/BioGRID/HPRD) [PMID 14743216, 35831314]; MYC (BIND) [PMID 12808131]; MYO9A (IntAct) [PMID 14743216]; NCAPD2 (BioGRID) [PMID 33961781]; NCL (IntAct) [PMID 14743216]; NCOR2 (BioGRID) [PMID 15536134]; NDUFB7 (IntAct/BioGRID) [PMID 32296183]; NFKB1 (IntAct/DIP/BioGRID/HPRD) [PMID 11571291, 14685242, 14743216, 26186194, 27609421, 28514442 and 4 more]; NFKB2 (IntAct/DIP/BioGRID/HPRD) [PMID 14743216, 26186194, 28514442, 33961781, 35831314]; NFKBIA (IntAct/DIP/BioGRID/HPRD) [PMID 14743216, 22081069, 26186194, 28514442, 33961781, 35831314].
NFKBIB interacts with NFKBIE (HPRD) [PMID 14743216]; NGFR (HPRD) [PMID 12034707]; NKIRAS1 (BioGRID/HPRD) [PMID 10657303, 12672800]; NKIRAS2 (HPRD) [PMID 10657303]; NR3C1 (BioGRID) [PMID 31182584]; PDCD2 (IntAct/DIP/HPRD) [PMID 14743216]; PDXDC1 (BioGRID) [PMID 33961781]; POLR1A (IntAct/DIP/BioGRID) [PMID 14743216, 35831314]; POLR1B (IntAct/DIP/BioGRID/HPRD) [PMID 14743216, 35831314]; POLR1C (IntAct/DIP/HPRD) [PMID 14743216]; POLR1D (IntAct/DIP/HPRD) [PMID 14743216]; POLR1E (IntAct/DIP/BioGRID/HPRD) [PMID 14743216, 26186194, 28514442, 33961781, 35831314]; POLR1G (IntAct/DIP/BioGRID/HPRD) [PMID 14743216, 35831314]; POLR1H (IntAct) [PMID 14743216]; POLR2H (IntAct/DIP/BioGRID/HPRD) [PMID 14743216, 35831314]; POLR2L (IntAct/DIP/HPRD) [PMID 14743216]; PPARG (BioGRID) [PMID 11500849]; PPIP5K1 (BioGRID) [PMID 33961781]; RAD17 (BioGRID) [PMID 33961781]; RASAL2 (IntAct/DIP/BioGRID/HPRD) [PMID 14743216, 33961781]; REL (IntAct/DIP/BioGRID/HPRD) [PMID 8887627, 10706725, 14743216, 26186194, 27609421, 28514442 and 2 more]; RELA (BIND/IntAct/DIP/BioGRID/HPRD) [PMID 8816457, 8887627, 10498867, 11571291, 12672800, 14685242 and 9 more]; RELB (BioGRID/HPRD) [PMID 14743216, 33961781]; RGL3 (BioGRID) [PMID 33961781]; RIGI (BioGRID) [PMID 32513696].
NFKBIB interacts with RPL11 (IntAct) [PMID 14743216]; RPL30 (IntAct/BioGRID/HPRD) [PMID 14743216, 35831314]; RPL35A (IntAct) [PMID 14743216]; RPL6 (BioGRID/HPRD) [PMID 14743216, 35831314]; RPL7 (IntAct) [PMID 14743216]; RPLP0P6 (IntAct) [PMID 14743216]; RPS13 (HPRD) [PMID 14743216]; RPS6KA4 (BioGRID) [PMID 33961781]; RXRA (BioGRID/HPRD) [PMID 9452433]; S100A8 (IntAct) [PMID 14743216]; SFPQ (IntAct) [PMID 14743216]; SKP1 (IntAct/DIP/BioGRID/HPRD) [PMID 14743216, 35831314]; SLPI (IntAct) [PMID 14743216]; SPRED1 (IntAct) [PMID 32814053]; SRPRB (IntAct) [PMID 14743216]; SYMPK (BioGRID) [PMID 33961781]; TBP (IntAct/BioGRID) [PMID 14743216, 26186194, 28514442, 33961781]; TGS1 (BioGRID) [PMID 33961781]; TIMM50 (IntAct) [PMID 14743216]; TNIP2 (HPRD) [PMID 14743216]; TONSL (BioGRID) [PMID 33961781]; TSPAN1 (IntAct/BioGRID) [PMID 21988832]; TUBA1A (IntAct) [PMID 14743216]; TUBA3C (IntAct) [PMID 14743216]; TUBA3D (IntAct) [PMID 14743216].
NFKBIB interacts with TUBB (IntAct) [PMID 14743216]; TXLNA (BioGRID) [PMID 35831314]; UBB (IntAct) [PMID 14743216]; VCP (IntAct) [PMID 14743216]; VCPIP1 (BioGRID) [PMID 33961781]; VPS52 (IntAct/BioGRID) [PMID 25416956, 31515488]; XPO1 (BioGRID) [PMID 26673895]; ZBTB7A (BioGRID) [PMID 15917220].
NFKBIB is in a complex with ATG16L1 (CORUM) [PMID 14743216]; CCAR1 (CORUM) [PMID 14743216]; CDC37 (CORUM) [PMID 14743216]; CHUK (CORUM) [PMID 14743216]; CUL1 (CORUM) [PMID 14743216]; DDX3X (CORUM) [PMID 14743216]; FBXW11 (CORUM) [PMID 14743216]; FKBP5 (CORUM) [PMID 14743216]; GLG1 (CORUM) [PMID 14743216]; GTF2I (CORUM) [PMID 14743216]; HSP90AA1 (CORUM) [PMID 14743216]; HSP90AB1 (CORUM) [PMID 14743216]; IKBKB (CORUM) [PMID 14743216]; IKBKG (CORUM) [PMID 14743216]; IQGAP2 (CORUM) [PMID 14743216]; KPNA2 (CORUM) [PMID 14743216]; KPNA3 (CORUM) [PMID 14743216]; LRPPRC (CORUM) [PMID 14743216]; MAP3K8 (CORUM) [PMID 14743216]; MCC (CORUM) [PMID 14743216]; MTIF2 (CORUM) [PMID 14743216]; NFKB1 (CORUM) [PMID 11973130, 12620219, 14743216, 15653317]; NFKB2 (CORUM) [PMID 14743216]; NFKBIA (CORUM) [PMID 14743216]; NFKBIE (CORUM) [PMID 14743216].
NFKBIB is in a complex with PDCD2 (CORUM) [PMID 14743216]; POLR1A (CORUM) [PMID 14743216]; POLR1B (CORUM) [PMID 14743216]; POLR1D (CORUM) [PMID 14743216]; POLR1E (CORUM) [PMID 14743216]; POLR1G (CORUM) [PMID 14743216]; POLR2H (CORUM) [PMID 14743216]; POLR2L (CORUM) [PMID 14743216]; RASAL2 (CORUM) [PMID 14743216]; REL (CORUM) [PMID 9135156, 14743216]; RELA (CORUM) [PMID 9135156, 11973130, 12620219, 14743216, 15653317]; RELB (CORUM) [PMID 14743216]; RPL30 (CORUM) [PMID 14743216]; RPL6 (CORUM) [PMID 14743216]; RPS13 (CORUM) [PMID 14743216]; SKP1 (CORUM) [PMID 14743216]; TBK1 (CORUM) [PMID 14743216]; TNIP2 (CORUM) [PMID 14743216]; TXLNA (CORUM) [PMID 14743216].